Organism: Homo sapiens
Source: Harmonizome
Statements describing functions of genes distilled from biomedical publications

BCL2, CCL4, HMOX1, TRPC4 (oxidedependent)
CD24, CD44 (formestane)
EGF, VEGFA (egfrs2237051)
ARHGEF1, CDC42, CDKN1A, CDKN1B, PARVB, RAC1 (cdc42rac1)
CYP2C19, TOMM40 (mouseclick)
APC, CDC42 (cdc42apc)
IL10, ITGA6 (migrationrelated)
CD300A, CD300C, IFN1@, TLR7, TLR9, TNF (cd300ac)
CREG1, MIR31 (cellsvsmc)
MIR124-1, MIR124-2, MIR124-3 (mir1241)
AKT1, GSK3B, IL6, IRS2, NOS2, PGR (substrate2)
FOXC1, PDE4A (helix1)
HTT, ZDHHC13, ZDHHC17 (hip14)
CNOT9, YAP1 (egfrsignaling)
CSF2, CSF3 (apoptosisboth)
CYP11A1, GRHL1, NR5A1, TFCP2L1, UBP1 (lbp9)
CYP11A1, DAXX, PML (hipk)
BAX, BCL2, NES (multipleinfarct)
ERBB2, MIR125A (mir125a5p125b)
CSTF2, CSTF3 (cstf64cstf64tau)
CFL1, EGFR, PIK3CG (egfrpi3k)
DNAJA3, EGFR (egfrhsp70hsp90)
GNA13, MIR182, MIR200A, RGS22 (gna13)
ITLN1, RARRES2 (fatsecreted)
CCNL2, CDK10 (cdk10cyclin)
HNRNPD, ZFP36 (decaypromoting)
B2M, HAMP, HFE (irondeficient)
EGFR, SNX1 (egfrpegfr)
CSTF2, CSTF2T, CSTF3, HNRNPC, PTBP1 (cstf64)
CALCA, EGFR, ERG, IL10, TAC1, TMPRSS2 (formalin)

Collection: GeneRIF Biological Term Annotations
